# CENP-A recruiting complex

Organism: Gallus gallus
Source: Gene Ontology annotations
Aspect: cellular component
Evidence codes: IEA electronic annotation

A protein complex that includes Mis16(Yippee family) and/or Mis18 (WD repeat) subunits that is involved in the deposition of centromere specific (CENP-A containing) nucleosomes at the centromere.

Genes annotated directly (2):
- MIS18A (MIS18 kinetochore protein A): part of, IEA
- OIP5 (Opa interacting protein 5): part of, IEA

Identifier: GO:0098654
Parent terms: is a nuclear protein-containing complex
